microRNA: cel-let-7
Species: Caenorhabditis elegans
Database: miRecords validated targets

Validated targets (7):
- daf-12 (Nuclear hormone receptor HR3;Nuclear hormone receptor family member daf-12): PMID 15737928
- die-1 (C2H2-type domain-containing protein): PMID 15737928
- hbl-1 (C2H2-type domain-containing protein;Hunchback-like protein): PMID 12737799, 12737800
- let-526 (ARID domain-containing protein): PMID 15737928
- let-60 (Ras protein let-60): PMID 15766527
- lin-41 (Protein lin-41): PMID 14697198, 14729570, 10706289, 10882102
- pha-4 (Defective pharyngeal development protein 4): PMID 15737928
